Organism: Homo sapiens
Source: miEAA, miRTarBase mature

microRNAs (12):
- hsa-miR-16-5p
- hsa-miR-188-5p
- hsa-miR-18a-5p
- hsa-miR-192-5p
- hsa-miR-193b-3p
- hsa-miR-215-5p
- hsa-miR-23b-3p
- hsa-miR-30a-5p
- hsa-miR-34a-5p
- hsa-miR-92a-3p
- hsa-miR-93-3p
- hsa-miR-941

microRNA set: CDC20
